# mitochondrial DNA metabolic process

Organism: Bos taurus
Source: Gene Ontology annotations
Aspect: biological process
Evidence codes: IEA electronic annotation

The chemical reactions and pathways involving mitochondrial DNA.

Genes annotated directly (1):
- TOP3A (DNA topoisomerase III alpha): involved in, IEA

Further genes annotated to more specific terms (10):
DNA2, ENDOG, LIG3, MGME1, NEURL4, POLG, POLG2, PRIMPOL, RRM1, TWNK

Identifier: GO:0032042
Synonyms: mitochondrial DNA metabolism; mtDNA metabolic process; mtDNA metabolism
Parent terms: is a DNA metabolic process
Child terms with annotated genes: mitochondrial DNA replication (6); mitochondrial DNA catabolic process (1); mitochondrial DNA repair (5)
